Organism: Homo sapiens
Source: Human Phenotype Ontology gene annotations

Genes with this phenotype in their diseases (6):
- KCNJ10 (potassium inwardly rectifying channel subfamily J member 10): Pendred syndrome (OMIM:274600)
- EBF3 (EBF transcription factor 3): Distal deletion 10q syndrome (ORPHA:96148, very rare)
- EYA1 (EYA transcriptional coactivator and phosphatase 1): branchiootic syndrome 1 (OMIM:602588)
- FOXI1 (forkhead box I1): Pendred syndrome (OMIM:274600)
- SLC26A4 (solute carrier family 26 member 4): Pendred syndrome (OMIM:274600)
- SRCAP (Snf2 related CREBBP activator protein): Floating-Harbor syndrome (ORPHA:2044, very rare)

Further genes annotated to more specific terms (5):
- ORC1 (origin recognition complex subunit 1)
- COL4A6 (collagen type IV alpha 6 chain)
- SIX1 (SIX homeobox 1)
- PI4KB (phosphatidylinositol 4-kinase beta)
- HAAO (3-hydroxyanthranilate 3,4-dioxygenase)

Phenotype: Cochlear malformation
The presence of a malformed cochlea.
Identifier: HP:0008554
Parent terms: is a Abnormal cochlea morphology
Child terms with annotated genes: Incomplete partition of the cochlea (6)
